Organism: Xenopus laevis
Source: Alliance of Genome Resources disease annotations
Evidence codes: IEA electronic annotation

Associated genes (2):
- slc16a1.L (solute carrier family 16 member 1 L homeolog): implicated via orthology, IEA based on SLC16A1 (Hsa)
- slc16a1.S (solute carrier family 16 member 1 S homeolog): implicated via orthology, IEA based on SLC16A1 (Hsa)

Disease: familial hyperinsulinemic hypoglycemia 7
A hyperinsulinemic hypoglycemia characterized by autosomal dominant inheritance of postexercise hypoglycemia with marked hyperinsulinism that has material basis in mutation in the SLC16A1 gene on chromosome 1p13.2.
Identifier: DOID:0070214
Synonyms: EIHI; exercise-induced hyperinsulinemic hypoglycemia; exercise-induced hyperinsulinism; HHF7; hyperinsulinism due to monocarboxylate transporter 1 deficiency; hyperinsulinism due to SLC16A1 deficiency
Parent terms: is a autosomal dominant disease; is a hyperinsulinemic hypoglycemia
